Organism: Homo sapiens
Source: miEAA, miRPathDB GO Biological process mature

microRNAs (2):
hsa-miR-30a-3p hsa-miR-22-3p

microRNA set: chorio-allantoic fusion
